# decreased tumor incidence

Organism: Mus musculus
Source: Mouse Genome Informatics, Mammalian Phenotype annotations of single-gene genotypes

less than the expected number of neoplasms in a specific population in a given time period

Genes whose perturbation gives this phenotype (23):
- Igf2bp2 (insulin-like growth factor 2 mRNA binding protein 2): Igf2bp2<tm1Mini>/Igf2bp2<tm1Mini> PMID:25863250
- Il10 (interleukin 10): Il10<tm1Cgn>/Il10<tm1Cgn> PMID:17579057
- Aggf1 (angiogenic factor with G patch and FHA domains 1): Aggf1<Gt(PT036)Byg>/Aggf1<+> PMID:27522498; Aggf1<tm1Qkw>/Aggf1<+> PMID:27522498
- Sell (selectin, lymphocyte): Sell<tm2Hyn>/Sell<tm2Hyn> PMID:16452210
- Chd1l (chromodomain helicase DNA binding protein 1-like): Chd1l<Gt(E305F08)Wrst>/Chd1l<Gt(E305F08)Wrst> PMID:33333017
- Spn (sialophorin): Spn<tm1Bam>/Spn<tm1Bam> PMID:11828253
- Bub1 (BUB1, mitotic checkpoint serine/threonine kinase): Bub1<tm1.1Jvd>/Bub1<+> PMID:17938250
- Srcr: Srcr/Srcr<+> PMID:12724523
- Ifng (interferon gamma): Ifng<tm1Ts>/Ifng<tm1Ts> PMID:18354038
- Brca2 (breast cancer 2, early onset): Brca2<tm1Mhun>/Brca2<+> PMID:14981540
- Tnfrsf1a (tumor necrosis factor receptor superfamily, member 1a): Tnfrsf1a<tm1Imx>/Tnfrsf1a<tm1Imx> PMID:11120777
- Adam15 (ADAM metallopeptidase domain 15): Adam15<tm1Bbl>/Adam15<tm1Bbl> PMID:25249606; Adam15<tm2.1Bbl>/Adam15<tm2.1Bbl> PMID:25249606
- Esam (endothelial cell-specific adhesion molecule): Esam<tm1Tq>/Esam<tm1Tq> PMID:12819200
- Myc (Myc proto-oncogene, bHLH transcription factor): Myc<tm1Jlc>/Myc<tm1Jlc> PMID:12368264
- Cdkn2a (cyclin dependent kinase inhibitor 2A): Cdkn2a<Pctr1-DBA/2N>/? PMID:8313388
- Trap1 (TNF receptor-associated protein 1): Trap1<Gt(E150H04)Wrst>/Trap1<Gt(E150H04)Wrst> PMID:25088416
- Cd47 (CD47 antigen (Rh-related antigen, integrin-associated signal transducer)): Cd47<tm1Fpl>/Cd47<tm1Fpl> PMID:19276363
- Mmp9 (matrix metallopeptidase 9): Mmp9<tm1Tvu>/Mmp9<tm1Tvu> PMID:16397239
- seb (seborrheic dermatitis): seb/seb PMID:7830374
- Trp53 (transformation related protein 53): Trp53<tm1Snj>/Trp53<tm1Snj> PMID:14729946; Trp53<tm1Tyj>/Trp53<tm1Tyj> PMID:16357136; Trp53<tm1Ldo>/Trp53<+> PMID:11780111
- Stk11 (serine/threonine kinase 11): Stk11<tm1Tpm>/Stk11<+> PMID:15480979
- Mir301 (microRNA 301): Mir301<tm1Yoli>/Mir301<tm1Yoli> PMID:27462406
- Espl1 (extra spindle pole bodies 1, separase): Espl1<Gt(XL058)Byg>/Espl1<+> PMID:21799785

Further genes annotated to more specific terms (113):
- a (nonagouti)
- Afp (alpha fetoprotein)
- Agtr2 (angiotensin II receptor, type 2)
- Ahrr (aryl-hydrocarbon receptor repressor)
- Apc (APC, WNT signaling pathway regulator)
- Ar (androgen receptor)
- Arl6ip5 (ADP-ribosylation factor-like 6 interacting protein 5)
- Cacfd1 (calcium channel flower domain containing 1)
- Camk2g (calcium/calmodulin-dependent protein kinase II gamma)
- Cat (catalase)
- Ccl2 (C-C motif chemokine ligand 2)
- Ccng1 (cyclin G1)
- Cd151 (CD151 antigen)
- Cd34 (CD34 antigen)
- Cd96 (CD96 antigen)
- Cda (cytidine deaminase)
- Cdiptos (CDIP transferase, opposite strand)
- Cdkn1a (cyclin dependent kinase inhibitor 1A)
- Cdkn1b (cyclin dependent kinase inhibitor 1B)
- Cebpb (CCAAT/enhancer binding protein beta)
- Cimap2 (ciliary microtubule associated protein 2)
- Cops6 (COP9 signalosome subunit 6)
- Ct55 (cancer/testis antigen 55)
- Cyp1a2 (cytochrome P450, family 1, subfamily a, polypeptide 2)
- Cyp1b1 (cytochrome P450, family 1, subfamily b, polypeptide 1)
- Cyp2c23 (cytochrome P450, family 2, subfamily c, polypeptide 23)
- Cyp2e1 (cytochrome P450, family 2, subfamily e, polypeptide 1)
- Dancr (differentiation antagonizing non-protein coding RNA)
- Dek (DEK proto-oncogene)
- Dnajc27 (DnaJ heat shock protein family (Hsp40) member C27)
- Eif2s2 (eukaryotic translation initiation factor 2 subunit 2 beta)
- Endov (endonuclease V)
- Ephx1 (epoxide hydrolase 1, microsomal)
- Fgf22 (fibroblast growth factor 22)
- Foxn1 (forkhead box N1)
- Fxyd5 (FXYD domain-containing ion transport regulator 5)
- Fzr1 (fizzy and cell division cycle 20 related 1)
- Gata6os (GATA binding protein 6, opposite strand)
- Ggta1 (glycoprotein galactosyltransferase alpha 1, 3)
- H2-Ob (histocompatibility 2, O region beta locus)
- Hcst (hematopoietic cell signal transducer)
- Hipk1 (homeodomain interacting protein kinase 1)
- Hras (Hras proto-oncogene, GTPase)
- Ier3 (immediate early response 3)
- Ighg2c (immunoglobulin heavy constant gamma 2C)
- Il12b (interleukin 12b)
- Il1r1 (interleukin 1 receptor, type I)
- Il23a (interleukin 23, alpha subunit p19)
- Il6 (interleukin 6)
- Il6ra (interleukin 6 receptor, alpha)
- Itgb1 (integrin beta 1 (fibronectin receptor beta))
- Kdm4c (lysine (K)-specific demethylase 4C)
- Klk6 (kallikrein related-peptidase 6)
- Kras (Kras proto-oncogene, GTPase)
- Krt10 (keratin 10)
- Lonp1 (lon peptidase 1, mitochondrial)
- Loxl2 (lysyl oxidase-like 2)
- Lrig2 (leucine-rich repeats and immunoglobulin-like domains 2)
- Lypd3 (Ly6/Plaur domain containing 3)
- Mapkapk2 (MAP kinase-activated protein kinase 2)
- Met (met proto-oncogene, receptor tyrosine kinase)
- Mgat3 (mannoside acetylglucosaminyltransferase 3)
- Mif (macrophage migration inhibitory factor (glycosylation-inhibiting factor))
- Mir21a (microRNA 21a)
- Mki67 (antigen identified by monoclonal antibody Ki 67)
- Mmp11 (matrix metallopeptidase 11)
- Mmp19 (matrix metallopeptidase 19)
- Mpg (N-methylpurine-DNA glycosylase)
- Mtdh (metadherin)
- Muc4 (mucin 4)
- Myd88 (myeloid differentiation primary response gene 88)
- Ncapd2 (non-SMC condensin I complex, subunit D2)
- Neu3 (neuraminidase 3)
- Nop53 (NOP53 ribosome biogenesis factor)
- Pak1 (p21 (RAC1) activated kinase 1)
- Pgc (progastricsin (pepsinogen C))
- Pgr (progesterone receptor)
- Pik3ca (phosphatidylinositol-4,5-bisphosphate 3-kinase catalytic subunit alpha)
- Pla2g4a (phospholipase A2, group IVA (cytosolic, calcium-dependent))
- Plce1 (phospholipase C, epsilon 1)
- Pold4 (polymerase (DNA-directed), delta 4)
- Prdx1 (peroxiredoxin 1)
- Ptger1 (prostaglandin E receptor 1 (subtype EP1))
- Ptger2 (prostaglandin E receptor 2 (subtype EP2))
- Ptger4 (prostaglandin E receptor 4 (subtype EP4))
- Ptgs2 (prostaglandin-endoperoxide synthase 2)
- Ptp4a3 (protein tyrosine phosphatase 4a3)
- Ptprj (protein tyrosine phosphatase receptor type J)
- Pvr (poliovirus receptor)
- Ralgds (ral guanine nucleotide dissociation stimulator)
- Retnlb (resistin like beta)
- Ripk2 (receptor (TNFRSF)-interacting serine-threonine kinase 2)
- Rnf128 (ring finger protein 128)
- Serpinb9b (serine (or cysteine) peptidase inhibitor, clade B, member 9b)
- Skil (SKI-like proto-oncogene)
- Spp1 (secreted phosphoprotein 1)
- Stag1 (STAG1 cohesin complex component)
- Strap (serine/threonine kinase receptor associated protein)
- Terc (telomerase RNA component)
- Tert (telomerase reverse transcriptase)
- Tiam1 (T cell lymphoma invasion and metastasis 1)
- Tlr2 (toll-like receptor 2)
- Tlr4 (toll-like receptor 4)
- Tnf (tumor necrosis factor)
- Tnfaip8l3 (tumor necrosis factor, alpha-induced protein 8-like 3)
- Tnik (TRAF2 and NCK interacting kinase)
- Trem1 (triggering receptor expressed on myeloid cells 1)
- Trim27 (tripartite motif-containing 27)
- Tspan3 (tetraspanin 3)
- Usp4 (ubiquitin specific peptidase 4)
- Zfp280c (zinc finger protein 280C)
- Zfp746 (zinc finger protein 746)
- Zfp871 (zinc finger protein 871)

Identifier: MP:0002052
Synonyms: decreased neoplasm incidence; decreased tumour incidence; increased resistance to neoplasm development; increased resistance to tumor development; increased resistance to tumour development; reduced tumor incidence
Parent terms: is a abnormal tumor incidence
Child terms with annotated genes: decreased incidence of induced tumors (107); decreased organ/body region tumor incidence (12); decreased classified tumor incidence (6)
